Disease: von Willebrand's disease 3
Species: Homo sapiens
Database: Alliance of Genome Resources disease annotations
Description: A von Willebrand's disease characterized by autosomal recessive inheritance of a severe quantitative defect or virtual absence of VWF in plasma, prolonged bleeding time, and more severe bleeding tendencies compared to the other types of von Willebrand disease that has material basis in homozygous or compound heterozygous mutation in the VWF gene which maps to chromosome 12p13.
Identifier: DOID:0111054
Synonyms: Type 3 Von Willebrand's Disease; Type 3 VWD; Von Willebrand disease III; von Willebrand disease, severe form; von Willebrand disease type 3; von Willebrand disease type III
Parent terms: is a von Willebrand's disease
Evidence codes: IAGP association of genotype and phenotype

Associated genes (1):
- VWF (von Willebrand factor): implicated, IAGP PMID:7831648; IAGP
